Organism: Homo sapiens
Source: ChEA3 tissue library, brain
Content: genes co-expressed with the factor in samples of this tissue

Co-expressed genes (300):
RP11-662B19.1 TPRXL ARL11 IQGAP3 RAE1 DAZAP2 SDCBPP2 TEX11 FCN1 XRCC2 TMEM161B CCDC169 CTDSPL2 KRABD2 ZNF19 TCF23 LILRA2 GALNTL5 TMEM236 RP5-1000K24.2 TNFRSF9 LY9 CNOT4 PRKY HP1BP3
RO60 CFAP107 RAD52 MRLN TMEM184A CCT2 SH2D3A NANOG OLA1P3 SHISAL2A PDE6A SNX29P2 EFHC1 DHTKD1 LRRC57 ZNF556 F2RL3 CTCFL DNAJC5B KCNA7 SACK1F RP11-568K15.1 ANKRD31 ZNF286A NUGGC
ANKLE1 RP11-286N22.8 PRRG4 ATP6V0D2 AASS PPP1R13L EPPIN IKZF3 NIBAN3 LDHC C5AR2 CCL28 SPIB SEC14L6 DAAM1 ANKRD10 SPN KLF2P4 CIROZ POTEC TMEM154 CSNK1A1 OTUD6A TRIM73 SLC35A3
PTGIR IL10 SLC25A45 MTND4P30 CA5A GIPR CTD-2206N4.4 LRRC74B RP11-515E23.1 MCOLN3 TRA2A LSM12 RFTN1P1 NECTIN4 AC005086.2 ITK OR7D2 AGMO SLX4IP AL365202.1 RP11-562I5.2 CNKSR3 RP11-307A17.2 PTBP2 PKD1L2
RP11-44F14.1 STAG3L2 GGT6 ATP1A4 HCAR1 CASP14 TSPAN10 ANKS4B SCIN TRIM72 KCNK6 SIGLEC11 CLNK AC016712.1 SRGAP1 FAM221A C4orf36 BCORL1 SLC27A5 TLCD2 RP11-153I24.5 GALR1 CHP1 ZNF785 ATP8B3
FBXO48 FYB1 TMEM40 MKRN9P RDH16 FCRL2 TECRL KIR3DX1 HHLA2 PROSER3 MYCBPAP CASP10 RNF125 PAN3 CTC-281F24.3 NUDT19 CRX CYP1A2 LCP2 USHBP1 MTO1 ZNF486 SDR42E1 FCAR ACTR3C
CLN3 STXBP4 MEFV ZNF66 DUOX2 ZBTB8B YWHAQP5 ARID2 TMEM182 SKIDA1 PCDHA9 FAM110D TSLIG3C CCDC150 MTPAP FFAR2 LDHAL6CP OCLN RRN3P3 ALPK1 MEIOC KCNJ14 HTN3 BSND SCGB2B2
SULT2A1 SOX11 LECT2 UGT1A1 PIGR STAG3L3 TNFAIP8 DRC12 RP11-428G5.7 ZNF738 RP11-58E21.1 IARS2P1 CRACR2A SOX4 TLK1 RP11-229P13.2 IL12RB1 IAH1 SLC30A2 ZNF716 ADGRE2 PCDHA4 NMNAT1 RP11-10O17.1 TEX35
CBR4 ZNF684 ARL17B IGDCC4 NHSL1 MZB1 INTS6 XKR5 SRSF6 STRN3 PTPN7 RNF223 TCAF2 ADGRF1 NUP43 PLIN5 PPP5D1P CNOT9 NBPF14 LINC01347 MOCOS SLC5A1 GCNT3 LILRB1 ZNF321P
TOGARAM2 THUMPD1 ZFP42 CCDC38 ACSM2B AEBP2 RP11-460G11.2 ARHGAP15 MMS22L DSG3 ANKRD55 C1orf56 ZNF969P MCOLN2 MLANA UGT2A1 CTC-543D15.1 MYOM3 CHD7 ZNF554 AMD1P4 CD300LG MYLK3 LINC02898 PCDHGA6
SLC15A1 TNIP3 TOR1AIP2 GTSF1 RP11-386I23.1 GLCCI1 KLRK1 KCNJ5 THRAP3 CATSPERG PAFAH1B2 RPL7 OR1L6 NLRP12 LCLAT1 TIPE3 AKR1B15 TMPRSS11B ZC3H12D LYL1 CDAN1 CABP4 EFCAB3 SPATA6L SLFN12L
GSDMA IYD EYS RP1-76C18.1 SAR1A MTF2 ZFHX4 ANKRD30BP2 CYP4F3 CTC-359D24.3 TCAM1P FRMD1 TMEM105 GTF2IP7 MX2 ZNF619 STMND1 SLC47A1 SLC16A4 NPFFR1 GPR157 TRAPPC2 SIGLEC10 CASP8 ETNK1

Transcription factor: HES2 (hes family bHLH transcription factor 2)
